RIC3 (Homo sapiens): relations recorded in curated interaction databases

RIC3 interacts with ACTB (IntAct/BioGRID) [PMID 28514442]; AGR2 (BioGRID) [PMID 30575818]; ATP1A3 (BioGRID) [PMID 26186194]; ATP2A2 (BioGRID) [PMID 26186194]; ATP9A (IntAct/BioGRID) [PMID 26186194, 28514442, 33961781]; AURKA (BioGRID) [PMID 26186194]; BCL2L1 (IntAct/BioGRID) [PMID 32296183]; BNIP1 (BioGRID) [PMID 26186194]; C6orf120 (BioGRID) [PMID 26186194]; CACNA1C (IntAct/BioGRID) [PMID 21653829]; CLN6 (IntAct/BioGRID) [PMID 32296183]; DNAJC11 (IntAct/BioGRID) [PMID 26186194, 28514442, 33961781]; ERGIC2 (BioGRID) [PMID 26186194]; ERLIN2 (IntAct/BioGRID) [PMID 26186194, 28514442, 33961781]; FA2H (IntAct/BioGRID) [PMID 32296183]; FATE1 (IntAct/BioGRID) [PMID 32296183]; GK (BioGRID) [PMID 26186194]; GOSR2 (IntAct/BioGRID) [PMID 32296183]; HMGCR (BioGRID) [PMID 26186194, 33961781]; HSPA8 (BioGRID) [PMID 26186194]; IPO7 (BioGRID) [PMID 26186194]; KLC1 (BioGRID) [PMID 21915095]; LRBA (IntAct/BioGRID) [PMID 26186194, 28514442, 33961781]; MAPK8IP1 (IntAct) [PMID 21915095]; MRS2 (BioGRID) [PMID 26186194].
RIC3 interacts with MTCH2 (BioGRID) [PMID 26186194]; NCAPD3 (IntAct/BioGRID) [PMID 26186194, 28514442, 33961781]; NCAPG2 (BioGRID) [PMID 26186194, 33961781]; NCAPH2 (IntAct/BioGRID) [PMID 26186194, 28514442, 33961781]; NINJ2 (IntAct/BioGRID) [PMID 32296183]; PHB1 (IntAct/BioGRID) [PMID 26186194, 28514442, 33961781]; PHB2 (IntAct/BioGRID) [PMID 26186194, 28514442, 33961781]; PIP4P1 (BioGRID) [PMID 26186194]; PRB1 (BioGRID) [PMID 32296183]; RIGI (BioGRID) [PMID 32513696]; RMND1 (IntAct/BioGRID) [PMID 26186194, 28514442, 33961781]; SLC30A5 (IntAct/BioGRID) [PMID 26186194, 28514442, 33961781]; SLC30A6 (IntAct/BioGRID) [PMID 26186194, 28514442, 33961781]; SLC30A7 (BioGRID) [PMID 26186194]; SMC2 (BioGRID) [PMID 26186194]; ST7 (BioGRID) [PMID 26186194]; STX12 (IntAct/BioGRID) [PMID 32296183]; STX7 (IntAct/BioGRID) [PMID 32296183]; TAPT1 (IntAct/BioGRID) [PMID 26186194, 28514442, 33961781]; TMBIM1 (IntAct/BioGRID) [PMID 32296183]; TMEFF2 (IntAct/BioGRID) [PMID 32296183]; TMEM11 (IntAct/BioGRID) [PMID 32296183]; TMEM86A (IntAct/BioGRID) [PMID 32296183]; TMUB1 (IntAct/BioGRID) [PMID 26186194, 28514442, 33961781]; TRAF3IP3 (IntAct/BioGRID) [PMID 32296183].
RIC3 interacts with USP22 (IntAct/BioGRID) [PMID 26186194, 28514442, 33961781]; VDAC3 (BioGRID) [PMID 26186194]; YIF1A (IntAct/BioGRID) [PMID 32296183].